# blepharocheilodontic syndrome 2

Organism: Danio rerio
Source: Alliance of Genome Resources disease annotations
Evidence codes: IEA electronic annotation

A blepharocheilodontic syndrome that has material basis in heterozygous mutation in the CTNND1 gene on chromosome 11q12.

Associated genes (1):
- ctnnd1 (catenin delta 1): implicated via orthology, IEA based on CTNND1 (Hsa)

Identifier: DOID:0080346
Synonyms: BCDS2; CTNND1-related condition
Parent terms: is a blepharocheilodontic syndrome
